Organism: Homo sapiens
Source: ChEA3 tissue library, liver
Content: genes co-expressed with the factor in samples of this tissue

Co-expressed genes (300):
ZP3, ANXA11, CABP7, PAX7, ATP2C2, WNT9A, LFNG, TMPRSS13, LRRC15, MUCL3, ESYT3, IGFL1, SPRR1A, MT4, CELA3A, CTC-518B2.8, SFN, RASAL1, ST14, MGAT5, C6orf15, KRTAP9-8, SCGB1D1, SPNS2, ARHGEF4,
KRTAP9-3, KRTAP4-3, TNNT2, B3GNT3, MACC1, KLK12, MUC20, KLK14, SLC28A3, ITGA6, SLC60A1, PRSS22, FTH1, PADI6, QSOX1, SPRR4, CTD-2105E13.6, KLK5, UBE2H, LAMB3, RNF39, DUSP4, NGB, ZBED10P, WFS1,
SCN5A, KLK9, SECTM1, PLEKHM1, FGFBP1, CRHR1, LARGE2, ADAM15, KRTAP9-9, BCL2L1, MKRN1, JAG2, TFAMP1, ZP1, KRTAP1-5, PRSS29P, GRB7, GDE1, FNDC11, WNT7B, DMBX1, IL2RA, HES5, PGLYRP3, SFTPA2,
TTLL10, KRTAP9-4, SLC12A7, PLAU, TMPRSS11E, RP11-1023L17.2, ATP6V1C2, DUSP7, CHST3, CYSRT1, NRARP, DMPK, EEIG1, LTB, MAPK13, PEDS1, ATP13A2, MUC20P1, DRC10, RP11-465B22.3, PCDHGA10, DEFB103A, DEFB103B, SLC9A1, SIM2,
MTPN, PLA2G4F, ANKRD2, KRTAP9-2, S100A2, LRWD1, SAPCD2, ADGRG1, HLA-B, RP11-706C16.13, NECTIN1, BARX2, ACER2, VOPP1, RHOF, NHSL3, CSF1, ATP2A3, TCF3, SLC30A2, RNF223, ELFN2, MUC4, CUZD1, BCL9L,
SERPINI1, TUBA4A, PLEKHB2, LRP12, ADA, VCL, HLA-A, LRRC61, PRSS2, TGFB3, MFSD6, IFNL3, SOX2, FKBP1A, STOML3, CAP1, GNG8, AGRN, SEMA3A, USP54, CRCT1, RP11-1223D19.6, CHMP3, CARD19, TAGLN2,
LIPH, ARB2BP, TPRN, AC006262.11, AC069513.1, KLK10, RNF225, ADAM21P1, DGKD, ARPC1B, UXS1, SLURP1, DOK7, TOR4A, RAB19, ZBBX, FSTL3, OXTR, CCND1, SLC35E1, TUBB8P11, BMP8B, ITGA3, OR10H1, TTC29,
BMP3, B4GALT1, VPS37B, SPNS3, TAX1BP3, POM121L7P, SNN, RP11-569D9.5, SMIM3, BBLN, CCDC28B, TRBV5-4, RAB30, CASP14, STX1A, TSC22D1, DNAAF3, SPRR1B, CAPN1, FAM89B, CALHM5, RNF11, RP11-550F7.1, EPS15L1, RPTN,
PNMA1, TNFRSF18, PLXNA1, SPTSSB, CYB5R1, CLSTN1, ORAI2, SLC45A4, ELOVL7, SHISA2, PTGES3L, LHFPL7, WNT10A, SKAP2, PRTFDC1, CELA3B, ATP1A3, CEP41, ATL1, GCOM1, ACTL10, LAMTOR1, SH3BGRL3, ZNF185, UBXN11,
SPACA9, PGM2L1, PTGS1, PSG7, DEDD, KCNA10, CCSER2, RNF24, PCDHB9, DNAAF11, RP11-628J14.1, JSRP1, KRTAP9-7, KRTAP1-3, SIX3, ARHGAP18, LIMS1, BICD2, CXCL5, SLC10A3, SGPL1, CFAP45, FAM24B, HES2, LCE6A,
ZCCHC17, NCDN, MARK2, ARMC3, KRT8, TMEM17, CETN4P, DOK1, TREML3P, TSPAN14, TRPV3, SNPH, TMC1, PFKFB2, CDR2L, SIRAL1, BMP8A, KLK1, CLDN4, STON2, KIAA0513, NEXN, AC093616.4, CDCP1, SLC9A2,
TSPAN15, ACOT7, MTMR2, PIP4P2, FTH1P7, RAB11FIP1, ZNF365, HTR3C, RAB11A, CATSPER1, FTH1P20, MAL, DAPP1, SPRR2A, FKBP1C, BANK1, RP11-179A10.2, BICDL2, IL12A, CD2AP, RPL23AP37, WFDC3, UIMC1, GLA, TTC9

Transcription factor: VDR (vitamin D receptor)
